Ragulator complex
Xenopus tropicalis, Gene Ontology annotations

A vacuolar membrane-anchored guanine nucleotide exchange factor (GEF) complex for the Rag GTPases (Gtr1-Gtr2 GTPase complex GO:1990131) in TORC1 signaling pathway. In human, Ragulator is comprised of the membrane anchor subunit LAMTOR1 (Meh1p in S. cerevisiae, Lam1 in S. pombe), a GEF subunit LAMTOR2 ( Slm4 in S. cerevisiae , Lam2 in S. pombe ) , LAMTOR3 (no S. cerevisiae ortholog identified, Lam3 in S. pombe) , LAMTOR4 (no S. cerevisiae ortholog identified, Lam4 in S. pombe), and LAMTOR5 (no S. cerevisiae or S. pombe ortholog identified).

Identifier: GO:0071986
Synonyms: MAPKSP1/ROBLD3/C11orf59 complex; Rag GEF
Parent terms: is a guanyl-nucleotide exchange factor complex; is a membrane protein complex; part of vacuolar membrane
Aspect: cellular component
Evidence codes: IBA biological aspect of ancestor; IEA electronic annotation; ISS sequence or structural similarity

Genes annotated directly (5):
- lamtor4 (late endosomal/lysosomal adaptor, MAPK and MTOR activator 4): part of, IEA; ISS; IBA
- lamtor5 (late endosomal/lysosomal adaptor, MAPK and MTOR activator 5): part of, IEA; ISS; IBA
- lamtor3l (late endosomal/lysosomal adaptor, MAPK and MTOR activator 3 like): part of, ISS; IBA
- lamtor1 (late endosomal/lysosomal adaptor, MAPK and MTOR activator 1): part of, IEA; ISS; IBA
- lamtor2 (late endosomal/lysosomal adaptor, MAPK and MTOR activator 2): part of, ISS; IBA
